detection of temperature stimulus
Homo sapiens, miEAA, miRPathDB GO Biological process mature

microRNAs (2):
- hsa-miR-126-3p
- hsa-miR-146a-5p
